Ph-Like Acute Lymphoblastic Leukemia
Homo sapiens, Enrichr library DisGeNET

Set type: genes associated with a disease
Resource: https://www.disgenet.org

Genes (15):
- PAX5 (paired box 5)
- KIDINS220 (kinase D interacting substrate 220)
- IKZF1 (IKAROS family zinc finger 1)
- CRLF2 (cytokine receptor like factor 2)
- ATF7IP (activating transcription factor 7 interacting protein)
- ABL1 (ABL proto-oncogene 1, non-receptor tyrosine kinase)
- EBI3 (Epstein-Barr virus induced 3)
- SOAT1 (sterol O-acyltransferase 1)
- JAK1 (Janus kinase 1)
- TP53 (tumor protein p53)
- BCR (BCR activator of RhoGEF and GTPase)
- JAK2 (Janus kinase 2)
- IL18R1 (interleukin 18 receptor 1)
- PDGFRB (platelet derived growth factor receptor beta)
- GATA3 (GATA binding protein 3)
